# Congenital Myasthenic Syndrome 25

Organism: Homo sapiens
Source: Rat Genome Database disease ontology annotations
Evidence codes: IAGP association of genotype and phenotype

Genes annotated directly (1):
- VAMP1 (vesicle associated membrane protein 1): IAGP from OMIM

Identifier: DOID:9004718
Synonyms: CMS25; presynaptic congenital myasthenic syndrome 25
Parent terms: is a congenital myasthenic syndrome
